Slc39a1
Mus musculus, miEAA, miRTarBase mature

microRNAs (5):
- mmu-miR-1195
- mmu-miR-3089-5p
- mmu-miR-665-3p
- mmu-miR-690
- mmu-miR-804
